ZNF121 (zinc finger protein 121)
Homo sapiens, ChEA3 tissue library, fibroblast

Content: genes co-expressed with the factor in samples of this tissue

Co-expressed genes (300):
ZNF525, FAM169A, CECR2, ZNF732, SET, TET1, ZNF850, P2RY1, ACVR2B, WNK3, FHIP1A, MDN1, JARID2, LIN28A, RP11-255H23.2, JMJD1C, TRIM71, GCNT2, CORO2A, NANOG, CXADR, DCP2, ADGRV1, SALL4, FZD3,
MTRNR2L11, CCDC88C, ZNF678, JADE1, RAB11FIP4, GRID2, USP44, CCDC141, SACK1F, BNIP3P9, IGF2BP1, BEND4, H1-3, HELLS, VASH2, SEMA6A, ZFP42, TC2N, CRIP3, POU2F1, PIM2, KNOP1, SINHCAF, RP5-862P8.2, GRK3,
LIN28B, AASS, G3BP1, RBM47, PPP1R16B, KIF21B, F11R, SALL2, STRBP, ARFGEF3, PRKCQ, SYNE2, KDM6A, N4BP3, LCK, PCDH11X, MED12L, VWDE, L1TD1, ZNF43, TUNAR, ESRP1, ZNF462, ATCAY, TEX15,
CHD7, ZNF714, PLEKHH1, IL17RD, CEBPZ, CRIPTO, ADD2, GABRB3, TRIM24, PLA2G3, USP28, KLKB1, PRKX, MAP3K9, TUBB2B, SP4, ZNF483, STK26, PAIP2B, POLR3G, AQP4, ANKRD18CP, ZNF681, ALMS1, USP9X,
RP11-313J2.1, SNRPN, KDF1, KLHL23, N4BP2, RIF1, TRDN, CCND2, SORL1, MYCN, RESF1, NUP155, PAWR, RIMS4, PHLPP1, PHC1, SEPHS1, DNMT3B, CTD-2561J22.2, ARHGAP8, AIF1L, CGNL1, NPM1, ATF7IP, CACNA1B,
NR6A1, CD24, ZNF724, PREX2, ENTREP1, IQGAP2, EPB41, IGSF21, GPRIN2, ZNF551, MTRNR2L1, TTC9, ADCY2, H2BC14, AP1M2, RIMS3, MYO5C, PATJ, LIG3, RYR2, LRBA, HOOK1, ZBTB44, ZNF204P, HMGCR,
BRWD1, KCNG3, HTR7, HSP90AB1, FGFR2, NLN, ELAVL2, CBLC, TAF4B, PALD1, FHDC1, XRCC5, CBX5, ZNF813, PIF1, RPL39L, ZNF107, ANAPC1, HMGB3, ZNF826P, TMEM125, NLRP2, B3GALT1, PKIB, ORC2,
PSIP1, RP11-168P6.2, EPHA1, CAMKV, FGF19, DENND1C, PLEKHG4B, CBX2, RBM27, ZNF141, LLGL2, TERF1, EPB41L4B, LRATD2, ZNF93, PHF21B, PANK3, ZNF626, MAL2, TAFA4, MAP7, PDE7A, IGF2BP3, XRCC2, PIK3C2A,
PTBP3, KLHDC7A, ZNF92, ZNF738, COBL, H2BC9, PWWP2A, ARID3B, LRRC8B, IGDCC3, ZNF398, BPTF, HOMER1, LRAT, RBM15, SCG3, RP11-382A20.3, VRTN, TMEM97, AFDN, FLVCR1, TMEM170A, ZNF695, PCDHAC1, ZNF519,
DUSP16, TCP11X1, MYSM1, CCNB1IP1, ARL5B, CALN1, SKIL, PPM1B, FNBP1L, GLS2, RMND5A, PRR14L, RFC1, RP11-554D14.2, PROKR1, AGTPBP1, DDX18, GALNT17, PPM1E, SOX13, PRKCB, ZSCAN2, CALB1, ZNF730, MBTD1,
LARS1, PALS2, TDRP, GPR63, WDHD1, LRP8, ZNF195, DHTKD1, UNC13A, PAK1, BLM, NUFIP2, PTCD3, GLDC, RP11-520B13.8, WSCD1, PPM1H, TSSC2, BRWD3, CDCA7L, SYT13, TMEM151B, ADNP2, FAM124A, PLEKHG6,
KDM5B, KCNK5, HSPD1, CDH3, CRYGEP, CHML, DNA2, NUP205, FUBP1, PPAT, SERINC5, RAB39A, UBN2, ZNF90, AGPAT5, NSD1, GNAL, ZNF253, GNG4, QTRT1P1, RCC2, DNMT3A, NKAIN1, KDM1A, TRIM33
